Phenotype: normal asparagine import
Species: Schizosaccharomyces pombe
Database: PomBase single-locus phenotype annotations
Description: A cellular process phenotype observed in the vegetative growth phase of the life cycle in which asparagine import into the cell is normal (i.e. indistinguishable from wild type).
Identifier: FYPO:0001599
Synonyms: normal asparagine import during vegetative growth; normal asparagine import into cell; normal asparagine uptake; normal L-asparagine import; normal L-asparagine import across plasma membrane
Parent terms: is a normal amino acid import

Genes whose perturbation gives this phenotype (1):
- avt5 (vacuolar amino acid transmembrane transporter Avt5): avt5delta (deletion, Substance quantification) PMID:20388511
